Primary somatosensory area, unassigned, layer 6a
Mus musculus, Enrichr library Allen Brain Atlas

Set type: genes expressed above or below the brain average in a brain structure
Resource: http://www.brain-map.org/

Up-regulated or higher (301):
4833439L19Rik, Aasdhppt, Abcc5, Abl1, Acap3, Acbd6, Aco1, Acsl1, Adad1, Adam10, Adamts9, Afap1l1, Aggf1, Akap6, Akirin1, Alas2, Amdhd1, Amigo1, Ankrd17, Ankrd28, Ap1g1, Apba3, Arfgef1, Arhgap25, Arhgef2,
Arid3b, Arl1, Asah1, Asb7, Atf6, Atg2b, Atxn7l3b, B4galt6, Bag2, Bcas2, Blnk, Bloc1s1, Bnip3, Bnip3l, Bpnt1, C10ORF90, C11ORF57, C17ORF59, C9ORF3, Cacnb4, Camk2g, Cask, Ccin, CCL13, CCL21,
Ccl4, Cd14, Cdh10, Cdh18, Cdipt, Cdyl2, Cep250, Cggbp1, Chac1, Chmp4c, Chst9, Chsy3, Clcn1, Clspn, Col19a1, Commd2, Commd4, Crisp2, Ctdp1, Cwh43, Cxxc5, Cyba, Cyp17a1, Ahrr, CYP2C9,
Cyrib, D130043K22Rik, Dennd5b, Disc1, Dkk2, Dnajb8, Dnmbp, Dock3, Dpp9, Dpy19l1, Dpy30, Drp2, Dstn, Dtwd1, Dusp3, Dut, Dyrk1a, Efhd2, Efna1, Ei24, Eipr1, Eloc, Ephb6, Epn2, Ercc5,
Exoc8, Fam120c, Fam3c, Fat3, Fbxl3, Fcer2a, Fgfr1op2, Fhod3, Flrt1, Gbp5, Gdf1, Gfra2, Gins1, Gipc1, Gkn1, Gnl1, Gpcpd1, Gripap1, Grm3, Gtf2h3, Gtf2h5, H1f6, Hddc3, Hdhd5, Hdlbp,
Hes1, Hgs, Hs3st2, Htr2a, Ide, Il11ra1, Inppl1, Iqgap2, Irf5, Irgq, Iws1, Kansl2, Kat2a, Kcnh7, Kcnk2, Kcnq5, Kdm2a, Mpp1, Klhl20, Klhl26, Klk10, Klk9, Lasp1, Lmbrd2, LOC102723545,
Lratd2, Lrrc57, Ly6e, Mapk10, Marchf5, Mcm3, Med14, Melk, Mllt3, Mmadhc, Moap1, Mocs2, Mphosph10, Mras, Mrpl27, Mrpl4, Mrpl48, Mtpn, Myl4, Myrip, Naa25, Nalcn, Nanos2, Ncbp2, Ndfip2,
Ndst1, Ndufaf4, Ndufc2, Nphs1, Nsun7, Nt5c, Ntm, Olig3, Or56a3, OR7A17, Pacc1, Pak5, Pcdha12, Pclo, Pcyox1l, Pdlim5, Pex7, Phyh, Pip4k2a, Pir, Pld4, Plekha2, Plekhm1, Pmpca, Pof1b,
Postn, Pou2f2, Ppfia3, Ppid, Ppm1l, Ppme1, Ppp1ca, Ppp1r35, Ppp6r1, Prickle1, Prkag1, Psmb10, Psmb6, Psme4, Ptbp1, Ptgs1, Ptpn14, Ptpn7, Rapgef1, Rb1, Rbm18, Rbsn, Rftn2, Rhag, Rln3,
Rmnd1, Rnf24, Rnf8, Rock1, Rock2, Rragc, Rrn3, Rusc2, Rxfp2, Satb2, Cd36, Scn4a, Sdk1, Sel1l, Serinc2, Serpinb7, Setd7, Sgcz, Sgtb, Sh3bp5l, Slc25a13, Slc2a6, Slitrk5, Slx4, Smap1,
Smpd1, Smyd3, Snap23, Snrpd1, Spire1, Spmap2, Srxn1, Ssbp3, Stac2, Sytl2, Tanc2, Tatdn3, Tbc1d24, Tbrg1, Terb1, Tfam, Tfec, Tfpt, Tmeff1, Tmem14a, Tmem33, Tmem64, Tmem88, Tmem97, Tnfrsf11a,
Tnr, Tpst2, Trak2, Trim26, Trim35, Trpm1, Ttc7, Tubgcp6, Txndc2, Ube2e1, Ubxn6, Urgcp, Ushbp1, Utp25, Vkorc1l1, Vmp1, Vps72, Vps8, Wdr4, Wnt10a, Wnt9a, Wwc1, Zc3h6, Zdhhc9, ZNF226,
ZNF565

Down-regulated or lower (300):
Actn2 Actr5 Adam28 Adcy7 Adgrv1 Adhfe1 Ahcyl2 Ak8 Aldh9a1 Amacr Amigo2 Amy2b Anxa1 Anxa2 APOBEC3B Apoc4 Apool Aqp4 Armcx3 Aspm Atf3 Atp11a Atp5pf Axl Baiap3
Bpifa1 Btd C16ORF13 C16ORF54 C17ORF74 C1ORF52 C1ql2 C2 C21ORF62 C7ORF62 Cachd1 Calhm4 Cass4 Cav1 Ccdc106 Ccne2 Ccrl2 Cd48 Cd93 Cdk5 Ces5a Cftr Chpt1 Clcc1 Cldn12
Cldn4 Clec14a Clhc1 Clrn3 Col9a1 Crabp2 Creb3l1 Crlf2 Crygc Crygd Csrp2 Ctla4 Ctrc Cyb561d2 Cyp1b1 Cyp2e1 CYP3A7 D2hgdh Dcp1b Decr1 Cr2 Dnajb13 Dnajc5g Dock11 Dok7
Dppa4 Dpyd Dpysl3 Dscc1 Ece2 Ecel1 Eef1akmt2 Elmod2 Elof1 Eno4 Enox2 Epyc Exosc1 Fam170b Fbxl4 Fgd6 Fmnl3 Folr2 G3bp1 Gabrp Gabrq Gcgr Get1 Ghr Gjb5
Gkap1 Glo1 Glp1r Glra1 Glra3 Gmps Gnat1 Gpx7 Grap2 Grb10 Ngb Gucy2f Heatr6 Hdc Higd1a Hmgcs2 Hopx Hormad1 Hoxb13 Htr2c Ifi35 Igf2 Ikzf1 Il17rb Il17rc
Il22ra1 Il27ra Il4 Insl5 Iqcf1 Irag1 Irf7 Isl1 Itga2 Itga3 Itih3 Izumo1r Izumo3 Junb Kcnd3 Kcp Kdm4d Kif6 Knl1 Lcn9 Lctl Lhfpl3 Lhx5 Lmo2 Lrig1
Lrrc3c Ly75 Maged2 Mapk12 Ebf3 Masp2 Mboat1 Mettl21a Mfng Mfsd2a Mfsd6l Mgmt Mgp Mki67 Mlana Mlc1 Mmp15 Mogat1 Mrc1 Msx1 Mtm1 Myl9 Mylk N4bp2 Naga
Nek5 Nfil3 Nodal Notch2 Npbwr1 Npr1 Nrg4 Nrp2 Nt5e Odf1 Or1j1 Or4k5 Or51b6 Orc3 P2ry10 Palb2 Pank2 Pappa Pcdhb1 Pdgfd Peg10 Peli2 Pigt Pla1a Pla2g1b
Pla2g7 Plcd1 Plek2 Plxdc2 Poc1b Ppih Ppp2r2b Prrx2 Prss42 Prss58 Ptger1 Ptpn13 Pts Rab39a Rbbp6 Rec8 Rfx3 Rimklb Riok1 Rnf213 Rptn Rpusd4 Rsad2 Rsu1 Scara5
Scgb3a1 Sdc4 Sebox Sell Serp1 Serpinf1 Serping1 Serpinh1 Sft2d2 Shc1 Shd Slc17a6 Slc18a2 Slc1a7 Slc26a5 Slc2a4 Slc35a3 Slc44a4 Slc5a11 Slc5a2 Slc5a3 Slfnl1 Smad6 Smoc1 Sntb1
Snx4 Sox13 Spaca1 Sparc Spint2 Stat3 Stx18 Styxl1 Suv39h2 Sytl3 Tacr3 Taok2 Tbx22 Polk Tex11 Tfpi Tjp3 Tmem106c Tmem176a Tmprss12 Tnfrsf13c Tnip3 Tst Txnip Uap1l1
Ube2t Ufsp1 Umod Ung Upk1b Vat1l Vegfd Vpreb3 Vwa1 Vwa5a Vwce Wnt2b Wwp2 Ythdf2 Zbtb20 Zbtb41 Zfp263 Zfp423 Zfp521 Zfp608 Zfp618 ZNF559-ZNF177 ZNF627 ZNF804B Zswim2
